GOBP_NEGATIVE_REGULATION_OF_CHOLESTEROL_BIOSYNTHETIC_PROCESS
Homo sapiens, MSigDB 2026.2.Hs, GO biological process

negative regulation of cholesterol biosynthetic process

Exact source: GO:0045541

Members (12):
APOE, CHLSN, ERLIN1, ERLIN2, INSIG1, MARCHF6, MIR185, MIR30C1, MIR342, MIR548P, MIR98, SCAP
